Organism: Homo sapiens
Source: Harmonizome dataset COMPARTMENTS Curated Protein Localization Evidence Scores
Set type: cellular component
Association: protein-cellular component associations by integrating evidence from manual literature curation
Measurement: association by literature curation

Genes (13):
- EIF4E (eukaryotic translation initiation factor 4E)
- RNMT (RNA guanine-7 methyltransferase)
- RAMAC (RNA guanine-7 methyltransferase activating subunit)
- NCBP2 (nuclear cap binding protein subunit 2)
- NCBP1 (nuclear cap binding protein subunit 1)
- AGO2 (argonaute RISC catalytic component 2)
- EIF4E2 (eukaryotic translation initiation factor 4E family member 2)
- EIF4E3 (eukaryotic translation initiation factor 4E family member 3)
- FMR1 (fragile X messenger ribonucleoprotein 1)
- CYFIP1 (cytoplasmic FMR1 interacting protein 1)
- EIF4E1B (eukaryotic translation initiation factor 4E family member 1B)
- NCBP2L (nuclear cap binding protein subunit 2 like)
- PIWIL1 (piwi like RNA-mediated gene silencing 1)

Set: rna cap binding complex
Any protein complex that binds to a specialized RNA cap structure at any time in the lifetime of the RNA. (Gene Ontology, GO_0034518)
